Transcription factor: MYNN (myoneurin)
Species: Homo sapiens
Database: ChEA3 tissue library, prostate
Content: genes co-expressed with the factor in samples of this tissue

Co-expressed genes (300):
NDUFAF4 PLGRKT COPS4 DCUN1D1 THAP9 PMS2 UBA3 THAP1 VTA1 BBS7 VBP1 TRMT10A MACIR NUP54 PSMA4 RPL6 ACTR8 SDE2 ZNF658 PYM1 FDX1 HACL1 BNIP1 ZUP1 NIPSNAP3A
RIOK2 IDNK YAE1 TRAPPC13 CDKN2AIP ZNF622 RNF34 COPS2 DNAJA2 RIOX2 KATNA1 RPL26L1 C5orf15 RBM34 RABL3 DIMT1 DPY30 GRSF1 PRIMPOL TRMT10C CCDC121 ASF1A RPAP3 SPIN2B PLRG1
RCHY1 GTF2E1 SPRTN MRPL32 TRMT61B TRIM23 DDX1 RP11-111K18.1 RAB10 ATPSCKMT CDK7 UQCC4 RMP64 KBTBD3 MRPS22 CAAP1 DCPH1 OCIAD1 NSL1 GNPDA2 TAF7 ZKSCAN4 SNX2 COMMD2 DYNC1LI1
PRPSAP2 ZFP1 SMIM20 ACTRT3 ODAD3 TIPRL GFM2 SUCLG2 MRPS35 NUDT12 MRFAP1L1 PINX1 MRPL35 PARD6A RNF113A WDR53 ENOPH1 CCDC51 NARS1 TXNRD3 PDHB COQ10B RPL15 KANSL2 PGM2
DBR1 AIMP1 FBXO28 TTC1 GTF2H2C_2 TMEM38B TRIAP1 ZNF92 HELQ SMN1 MRPL1 TWF1 UBE2V2 C11orf98 GHITM PEX3 SERF1B BARD1 POP5 DNAJC19 ZBTB14 R3HCC1 CBX8 PRMT9 CYREN
MRPL58 COQ2 RSL24D1 OSBPL11 ETFA NAT1 SDSL ATF1 POC5 CPNE3 TBCA MAGEF1 ECH1 RPL9P8 COQ5 ELP3 SUCLA2 POLR3F UFL1 TRUB1 MMUT POLR3B ZBTB6 NDUFB4 PDRG1
HSF2 ABHD10 ZNF24 CDK8 PSMD10 TFB2M SOWAHB LANCL2 HOXC13 TSG101 CCDC126 PDCD2 PTS MIER3 PDCD10 CNST PEX12 PET117 CAT ZBED8L CSTF3 IRX2-DT MRPL39 DCTN6 CCT2
ZNF582 BROX RPS3A HPF1 ZSCAN16 RPL24 PSMC1 GCH1 HSDL2 CPSF3 CHMP5 ARFIP1 OLA1 BLOC1S4 SRP14 KIAA1586 RARS1 CEBPG HARS2 KBTBD7 CISD2 ABCA11P STBD1 BRIX1 COX7A2
TAPT1 IMMT FIGNL1 NGDN ATP6V1A GPR63 AIDA MRPL47 SELENOT BTF3 ATP6V1H NAA20 ZCCHC10 BLZF1 MLH1 PSMA1 SMIM30 UBE2K MRFAP1 TMEM126A MRPS27 NT5C3A FAM174A MED21 TTC33
TBP PRKAA1 PRELID3B PEX11G TMEM242 THAP10 CMAS MTNAP1 EPRS1 C21orf91 COXFA4 TMEM126B ZBTB49 PSMB1 ATG4A CAND1 PTPMT1 PSMC2 PDCL3 MRM2 ZNF222 VPS37A TAF9 CHCHD6 TIMMDC1
MRPL15 TRMT1L GLOD4 UTP15 TSNAX PQBP1 METTL18 EID2 CAMLG FIG4 GRB10 MOSPD1 NUBP1 SEC23B ALDH9A1 GTF2H2 MRPL51 PRDX3 SIRAL1 FOLH1 ARV1 MMADHC RINT1 ATP5F1C NCBP2
TSFM GTF2H2B RP11-80H18.3 YEATS4 STRAP FAM169A NECAP1 LENG1 PPA2 ELL3 SF3B6 ZSCAN21 RLIG1 FYTTD1 TMEM267 HAX1 AK6 THUMPD3 GTF2A2 C10orf88 NCBP2AS2 MIS12 RIBC1 THNSL1 CAPZA2
